Pelizaeus Merzbacher like disease
Homo sapiens, DisGeNET, all sources

UMLS: C4274084
Class: Disease or Syndrome

Score 0.1 to 0.3 (1):
GJC2

Score below 0.1, mostly text-mined (9):
PLP1 GJA1 PTHLH SOX10 PRDX5 PDXP HSPD1 SLC16A2 HYCC1
